18367721-Table1
Homo sapiens, Harmonizome dataset GeneSigDB Published Gene Signatures

Study: PMID:18367721
Link: http://genesigdb.org/genesigdb/signaturedetail.jsp?signatureId=18367721-Table1
Set type: PubMedID
Association: gene-PubMedID associations by PubMedID of publication reporting gene signature
Measurement: association by data aggregation

Genes (35):
CISH IER3 VOPP1 CST3 CYTIP POLG NFKBIA PRKAR2A SLC25A6 FZD7 CALM1 IDO1 SINHCAF PFKFB3 UQCRB YBX3 TXNRD1 RIOK3 RPL30 ITSN1 ID2 ARHGEF2 ACTB CCDC14 SOD2
GAPDH IL10RA ADK TPT1 KRAS DUSP1 SNPH SAT1 CXCL8 RPL37A
